microRNA set: negative regulation of chromatin binding (GO:0035562)
Species: Mus musculus
Database: miEAA, GO Annotations indirect mature

microRNAs (44):
- mmu-miR-3087-3p
- mmu-miR-3064-5p
- mmu-miR-669f-5p
- mmu-miR-3470a
- mmu-miR-377-3p
- mmu-miR-125a-3p
- mmu-miR-669a-5p
- mmu-miR-324-3p
- mmu-miR-5626-3p
- mmu-miR-329-3p
- mmu-miR-3085-3p
- mmu-miR-342-3p
- mmu-miR-129-1-3p
- mmu-miR-466q
- mmu-miR-181a-5p
- mmu-miR-3110-5p
- mmu-miR-762
- mmu-miR-3095-3p
- mmu-miR-669c-3p
- mmu-miR-7018-5p
- mmu-miR-1896
- mmu-miR-672-3p
- mmu-miR-15a-5p
- mmu-miR-362-3p
- mmu-miR-499-5p
- mmu-miR-541-5p
- mmu-miR-1258-5p
- mmu-miR-5125
- mmu-miR-7220-5p
- mmu-miR-466f-3p
- mmu-miR-3093-3p
- mmu-miR-133a-3p
- mmu-miR-669p-5p
- mmu-miR-686
- mmu-miR-182-5p
- mmu-miR-363-5p
- mmu-miR-129-2-3p
- mmu-miR-30e-5p
- mmu-miR-7025-5p
- mmu-miR-6998-3p
- mmu-miR-669l-5p
- mmu-miR-544-5p
- mmu-miR-3069-3p
- mmu-miR-467f
